# CAAUGCA

Organism: Arabidopsis thaliana
Source: miEAA, miRBase Seed family mature

microRNAs (1):
- ath-miR161.2
